Organism: Homo sapiens
Source: Rat Genome Database disease ontology annotations
Evidence codes: IAGP association of genotype and phenotype

Genes annotated directly (1):
- MRPL3 (mitochondrial ribosomal protein L3): IAGP from ClinVar; IAGP from OMIM; IAGP from ClinVar PMID:25741868; 1 more

Disease: combined oxidative phosphorylation deficiency 9
A combined oxidative phosphorylation deficiency that has material basis in homozygous or compound heterozygous mutation in the MRPL3 gene on chromosome 3q22.1.
Identifier: DOID:0111472
Synonyms: COMBINED OXIDATIVE PHOSPHORYLATION DEFECT TYPE 9; COXPD9; MRPL3-RELATED CONDITION
Parent terms: is a autosomal recessive disease; is a combined oxidative phosphorylation deficiency
